Disease: Actinobacillus Infections
Species: Homo sapiens
Database: Rat Genome Database disease ontology annotations
Description: Infections with bacteria of the genus ACTINOBACILLUS.
Identifier: DOID:9007041
Synonyms: Actinobacillus Infection; Actinobacillus infectious disease
Parent terms: is a Pasteurellaceae Infections
Evidence codes: ISO sequence orthology

Genes annotated directly (2):
- CD163 (CD163 molecule): ISO PMID:33287430
- DEFB1 (defensin beta 1): ISO PMID:17076783
